Organism: Homo sapiens
Source: Probes & Drugs

Targets (4):
- LMNA (lamin A/C): biochemical pActivity 6.25
- ABL1 (ABL proto-oncogene 1, non-receptor tyrosine kinase): biochemical pActivity 5.1
- KDM4E (lysine demethylase 4E): biochemical pActivity 4.4
- POLB (DNA polymerase beta): biochemical pActivity 5.0

Compound: PD241383
